Organism: Homo sapiens
Source: Enrichr library GO Molecular Function 2026
Set type: genes annotated to a Gene Ontology molecular function
Resource: http://www.geneontology.org/

Genes (28):
CYP4V2 AKR1C4 MICAL1 FMO5 CYP4F11 AKR1C1 FMO3 AKR1C3 NOS1 CYP1B1 CYP26B1 SQLE AKR1C2 CYP46A1 NOS2 FMO4 NOS3 MICAL3 MICAL2 AKR1D1 FMO1 KMO COQ7 CYP4F2 CYP27B1
FMO2 CYP2E1 CYP26A1

Gene set: Oxidoreductase Act, NAD(P)H as One Donor, and Incorp of One Atom of Oxygen (GO:0016709)
